# cyclin binding (GO:0030332)

Organism: Rattus norvegicus
Source: miEAA, GO Annotations indirect mature

microRNAs (4):
- rno-miR-129-5p
- rno-miR-221-3p
- rno-miR-222-3p
- rno-miR-338-3p
